proteolysis involved in cellular protein catabolic process (GO:0051603)
Caenorhabditis elegans, WormEnrichr library GO Biological Process GeneRIF Predicted zscore

Set type: genes predicted for the term from their co-expression with genes already linked to it

Genes (200):
mex-6, sep-1, gras-1, kin-4, rad-54.L, set-24, F46B6.5, hop-1, ect-2, meg-2, rnp-8, era-1, mes-4, cec-10, tdpt-1, mask-1, npp-10, tbx-36, nos-1, syp-5, F52B5.2, Y14H12B.2, cpb-3, pgm-3, mut-7,
usp-46, cyb-2.2, zyg-11, aka-1, pph-4.2, C08F8.3, ifet-1, sup-17, wdr-4, F55A11.7, ztf-8, Y43E12A.3, rmh-1, rga-3, bath-30, xnd-1, lex-1, Y52E8A.2, wdr-5.3, W06B4.1, C50F2.2, F02E8.4, rcor-1, plk-2, daf-18,
F54D10.5, sun-1, mip-2, cpna-3, pigv-1, spat-1, zwl-1, egg-3, T13F2.6, T12G3.6, oma-2, H31G24.3, fbxa-170, mes-1, haps-1, gex-5, smc-6, par-3, F26G5.1, R07B7.2, trcs-2, F14D7.2, picc-1, zipt-11, dvc-1,
klc-1, fem-2, wago-1, age-1, meg-4, hcp-1, trcs-1, fbxa-215, sumv-1, hrde-1, deps-1, zipt-7.1, Y54G2A.12, F33E11.2, H04D03.2, orc-1, F56C9.3, T11G6.5, apx-1, gln-6, pie-1, sqv-5, ZK616.5, F07H5.10, cas-2,
memi-1, nasp-2, C04B4.2, C05C10.5, rad-51, R05H10.3, mbtr-1, fsn-1, F31B9.3, mina-1, samp-1, puf-6, mip-1, rpn-7, ufd-3, gon-14, ima-2, cbd-1, cyb-2.1, zif-1, pos-1, gls-1, rict-1, F23D12.2, memi-2,
pold-1, gld-3, hpo-40, cdc-25.1, hsr-9, mre-11, kin-18, C16C8.12, plk-1, gei-14, fbxa-206, tbc-2, T24D1.2, mex-5, Y50D4C.6, act-2, xpf-1, usip-1, rpt-1, C42C1.8, gpd-1, Y73B6BL.23, nemp-1, dna-2, K12D12.5,
nmy-2, nyn-2, oops-1, R119.1, inx-22, wee-1.3, F32D1.7, K09E3.7, hxk-1, D2030.8, rpn-5, ran-1, supr-1, B0238.9, F26G1.1, F33G12.3, F41G3.6, air-1, vps-39, F48A11.4, ZC53.1, tbp-1, prom-1, glp-1, spn-4,
fem-3, puf-5, asps-1, icp-1, ntl-2.2, meg-1, lotr-1, gla-3, bath-41, pdp-1, ooc-3, gldr-2, W03C9.2, C50E3.5, F26F4.5, T22D1.5, F26A1.1, nish-1, xpo-2, pgap-1, F14H3.5, hrpk-2, snpc-1.2, C50B6.3, nefr-1
